8505C_THYROID
Homo sapiens, Harmonizome dataset CCLE Cell Line Proteomics

Anaplastic Thyroid Cancer cell line (Cancer Cell Line Encyclopedia)

Link: https://depmap.org/portal/cell_line/8505C_THYROID
Set type: cell line
Association: gene-cell line associations by differential expression of genes across cell lines
Measurement: protein expression by mass spectrometry

Genes (356):
NARF, WDR76, MED20, NFYB, DOCK6, ANTXR1, PDK2, CAPN5, CEP72, ANKRD12, COX7A2L, CHTF8, B3GNT2, TASOR2, SPPL2B, BTK, C1R, IDI1, CTPS2, UBE4B, MRPS24, TMT1B, CT45A1, SLIT2, WDR91,
LSR, CARD10, SLC9A7, KRT23, CCNY, RING1, TP53RK, CD74, MRPL35, SEC24A, KMT2E, UBA52, GOSR2, MAU2, CLPTM1L, DPP8, KANSL2, GRB10, COL17A1, SSB, PSMD2, TONSL, HSPA1A, APOE, TMEM106B,
KIF21B, SH3GL1, BAIAP2, ZNF593, MTX1, BDH2, HIP1, RRP15, ARHGAP27, ITPK1, PLEKHB2, HLA-C, EPG5, STAU1, SACK1H, CRACR2A, RETSAT, RMC1, BBX, SCHIP1, STX12, MMS19, PLD1, CYBC1, POLE2,
DNMT3A, USP36, RAB35, TRA2A, SLC17A5, RABGGTA, MCL1, TFPT, NR2F2, FAM193A, SENP3, RECQL5, PRKD2, IGF2R, SF3B3, USP42, DIS3, EIF3J, ACOT11, MCM3, CNPY4, SCAMP3, LGALS9, POLM, UBA3,
HPS5, WDR4, DOCK8, PKLR, GPC1, DLD, FKBP4, PSMG1, SCN11A, CUX1, TOMM5, TRAF2, NQO1, ARFGAP3, ANKFY1, RHOJ, SMPD2, GTF2H2, SIRT1, FAM91A1, TRMT13, LAMTOR1, MGST1, RPL17, IRF2BP2,
PUS7, PACSIN1, AKR1B1, RAB4B, HOMER1, MED17, CA9, RECQL, EHD3, UBXN6, TOR4A, PFDN6, MAPK14, MAP1B, NOCT, OGFOD3, CANX, TUBB2A, SFT2D2, NONO, VAPA, PTCD2, SLC25A31, DNAJC1, HECA,
MVD, PYROXD1, CRMP1, CCT8, SLC39A1, GATM, SCNM1, TGM2, PCNA, TULP3, SUPT20H, ALG1, SMG8, TOR3A, ARMH3, PPP1R15B, MPLKIP, BAZ2B, PNISR, ATP7A, CREB1, GBP4, GPC6, PEPD, TM9SF1,
PKN2, NOC3L, STMN4, PAFAH1B3, GCAT, TOP2B, MRPL51, LIFR, SLC35F6, CTSB, CEACAM6, ATP9B, HSP90B1, VPS29, HSD17B10, RBMXL3, LLGL1, TRAPPC1, CUL4B, PFN1, IMPA1, VASN, SLC16A2, ERC1, ACIN1,
MLYCD, SIPA1L1, MRPL30, TREX1, CRYAB, UGT1A10, DPM1, TMEM14C, TAF6L, GDPGP1, CPOX, GSPT1, ACYP1, MACROD1, SNRNP200, C5orf15, HLA-A, PEX5, CENPC, ACSL6, LSM3, CCND1, GFM2, ZNF217, PSMC5,
SLC35C1, NUDCD2, FHIT, UBA1, DDI2, TUBA1B, ARSL, NCOA5, PCBP2, ATAT1, GNPNAT1, LRPPRC, BANF1, RBBP6, ANXA9, STMN1, UGGT2, CAB39, H2AZ2, POLG2, SAFB, ILF2, CSRP1, PXN, MCRS1,
DUS3L, UFD1, PAM, PLPP3, YME1L1, EHD4, HERC2, STARD10, HEATR5A, TFCP2, ATP6V0A2, CDC34, MAPRE1, VPS11, DDX49, SPTAN1, NKRF, EXOC6, GLMP, DCK, SCCPDH, GOLGB1, COX4I1, MANBA, NEBL,
CWC22, ZNF503, PHF14, TOMM34, CUL5, DHRS7, NUBP1, CENATAC, GM2A, SERPINH1, TMX1, SAMSN1, BICRA, NADK2, RBM15B, NOL12, SLC39A14, PALD1, SRPK2, LRATD1, VRK1, YWHAG, ALKBH1, MRPL9, ATP2B1,
SLC12A6, EHD1, YWHAE, ATP6V1G1, HLA-DRB1, CWF19L1, EIF2S1, VPS4B, CWC27, NDUFB8, BOLA2, PI3, CGNL1, ZNF121, RBM28, TMEM177, SGO2, RPP25L, TMED8, UBN2, TEX2, TRMT61A, ANAPC5, TRIM33, INPP5A,
APOH, PHRF1, HJURP, PRPF4, NENF, PRCC, AIFM1, GSR, PET117, ARHGAP4, AZGP1, HTATSF1, THG1L, TBC1D10B, GTF2IRD1, QKI, CLSTN3, C7orf25, FDX2, HSPA14, MRPS22, UBE2G2, CCDC59, ITIH4, GPD1L,
CEP43, PA2G4, DGAT1, STIP1, RPS19BP1, ECHS1
